Organism: Homo sapiens
Source: miEAA, miRPathDB GO Biological process mature

microRNAs (1):
hsa-miR-548at-5p

microRNA set: positive regulation of dendritic cell cytokine production
